Organism: Homo sapiens
Source: Blood transcription modules (Li and others, 2014)

Genes (28):
SHCBP1, RRM2, LOC81691, GNB4, ZNRF1, ZWINT, PCLAF, KIF4A, DTL, MYB, DHCR24, GINS1, RAD51, GGH, UHRF1, KIF20A, CDCA7, TOP2A, CDCA3, TYMS, CDK1, SLC27A2, APOBEC3B, CDK6, CDT1,
ACTN1, CDC45, TST

Module: cell division (stimulated CD4+ T cells) (M46)
